Organism: Canis lupus familiaris
Source: Gene Ontology annotations
Aspect: biological process
Evidence codes: IEA electronic annotation; ISS sequence or structural similarity

Genes annotated directly (1):
- DAXX (death domain associated protein): involved in, ISS; IEA

GO term: cellular response to diamide
Any process that results in a change in state or activity of a cell (in terms of movement, secretion, enzyme production, gene expression, etc.) as a result of a diamide (N,N,N',N'-tetramethyldiazene-1,2-dicarboxamide) stimulus.
Identifier: GO:0072738
Synonyms: cellular response to N,N,N',N'-tetramethyldiazene-1,2-dicarboxamide
Parent terms: is a response to diamide; is a cellular response to nitrogen compound
